GO term: 2-dehydropantoate 2-reductase activity
Species: Nakaseomyces glabratus CBS 138
Database: Gene Ontology annotations
Description: Catalysis of the reaction: (R)-pantoate + NADP+ = 2-dehydropantoate + H+ + NADPH.
Identifier: GO:0008677
Parent terms: is a oxidoreductase activity, acting on the CH-OH group of donors, NAD or NADP as acceptor
Aspect: molecular function
Evidence codes: IEA electronic annotation

Genes annotated directly (1):
- CAGL0L10538g: enables, IEA
